resolution of mitotic recombination intermediates
Macaca mulatta, Gene Ontology annotations

The cleavage and rejoining of intermediates, mitotic recombination to produce two intact molecules in which genetic material has been exchanged.

Identifier: GO:0071140
Parent terms: is a resolution of DNA recombination intermediates; part of mitotic recombination
Aspect: biological process
Evidence codes: IBA biological aspect of ancestor; IEA electronic annotation

Genes annotated directly (4):
- EME1 (essential meiotic structure-specific endonuclease 1): involved in, IEA
- GEN1 (GEN1 Holliday junction 5' flap endonuclease): involved in, IEA
- MUS81 (MUS81 structure-specific endonuclease subunit): involved in, IEA
- XRCC3 (X-ray repair cross complementing 3): involved in, IBA; IEA
